Inh L3 Pvalb Samd13 (id:309)
Homo sapiens, Enrichr library HuBMAP ASCT plus B augmented w RNAseq Coexpression

Set type: marker genes of a cell type
Resource: https://hubmapconsortium.github.io/ccf-asct-reporter/

Genes (97):
- ADAMTS12 (ADAM metallopeptidase with thrombospondin type 1 motif 12)
- ADAMTSL1 (ADAMTS like 1)
- ADGRL2 (adhesion G protein-coupled receptor L2)
- ADGRL4 (adhesion G protein-coupled receptor L4)
- ANGPTL2 (angiopoietin like 2)
- ANTXR1 (ANTXR cell adhesion molecule 1)
- BGN (biglycan)
- BOC (BOC cell adhesion associated, oncogene regulated)
- C1QTNF5 (C1q and TNF related 5)
- CACNA2D1 (calcium voltage-gated channel auxiliary subunit alpha2delta 1)
- CCDC80 (coiled-coil domain containing 80)
- CDH11 (cadherin 11)
- COL11A1 (collagen type XI alpha 1 chain)
- COL12A1 (collagen type XII alpha 1 chain)
- COL14A1 (collagen type XIV alpha 1 chain)
- COL16A1 (collagen type XVI alpha 1 chain)
- COL1A1 (collagen type I alpha 1 chain)
- COL1A2 (collagen type I alpha 2 chain)
- COL3A1 (collagen type III alpha 1 chain)
- COL4A1 (collagen type IV alpha 1 chain)
- COL4A2 (collagen type IV alpha 2 chain)
- COL5A1 (collagen type V alpha 1 chain)
- COL5A2 (collagen type V alpha 2 chain)
- CPXM2 (carboxypeptidase X, M14 family member 2)
- CXCL12 (C-X-C motif chemokine ligand 12)
- DCN (decorin)
- DDR2 (discoidin domain receptor tyrosine kinase 2)
- DOK5 (docking protein 5)
- DPYSL3 (dihydropyrimidinase like 3)
- EDIL3 (EGF like and discoidin domains 3)
- EDNRA (endothelin receptor type A)
- EFEMP1 (EGF-like fibulin extracellular matrix protein 1)
- EFS (embryonal Fyn-associated substrate)
- ELN (elastin)
- EML1 (EMAP like 1)
- FAP (fibroblast activation protein alpha)
- FAT4 (FAT atypical cadherin 4)
- FBN1 (fibrillin 1)
- FBXL7 (F-box and leucine rich repeat protein 7)
- FERMT2 (FERM domain containing kindlin 2)
- FIBIN (fin bud initiation factor homolog)
- FMOD (fibromodulin)
- FN1 (fibronectin 1)
- FNDC1 (fibronectin type III domain containing 1)
- FSTL1 (follistatin like 1)
- GFRA1 (GDNF family receptor alpha 1)
- GJA1 (gap junction protein alpha 1)
- GLI3 (GLI family zinc finger 3)
- GLT8D2 (glycosyltransferase 8 domain containing 2)
- GPC6 (glypican 6)
- HEPH (hephaestin)
- HMCN1 (hemicentin 1)
- IGFBP5 (insulin like growth factor binding protein 5)
- ISLR (immunoglobulin superfamily containing leucine rich repeat)
- LAMA2 (laminin subunit alpha 2)
- LAMA4 (laminin subunit alpha 4)
- LDB2 (LIM domain binding 2)
- LMOD1 (leiomodin 1)
- LOX (lysyl oxidase)
- LRCH2 (leucine rich repeats and calponin homology domain containing 2)
- LRIG3 (leucine rich repeats and immunoglobulin like domains 3)
- LUM (lumican)
- MEDAG (mesenteric estrogen dependent adipogenesis)
- MMP2 (matrix metallopeptidase 2)
- MPDZ (multiple PDZ domain crumbs cell polarity complex component)
- MXRA5 (matrix remodeling associated 5)
- NFATC4 (nuclear factor of activated T cells 4)
- NTM (neurotrimin)
- OLFML3 (olfactomedin like 3)
- PABPC5 (poly(A) binding protein cytoplasmic 5)
- PAMR1 (peptidase domain containing associated with muscle regeneration 1)
- PARD3B (par-3 family cell polarity regulator beta)
- PARVA (parvin alpha)
- PCDH18 (protocadherin 18)
- PCDHGB7 (protocadherin gamma subfamily B, 7)
- PDGFRA (platelet derived growth factor receptor alpha)
- PDZRN3 (PDZ domain containing ring finger 3)
- POSTN (periostin)
- PRICKLE2 (prickle planar cell polarity protein 2)
- PRKG1 (protein kinase cGMP-dependent 1)
- PRRX1 (paired related homeobox 1)
- PTPN21 (protein tyrosine phosphatase non-receptor type 21)
- PTPRG (protein tyrosine phosphatase receptor type G)
- PXDN (peroxidasin)
- RUNX1T1 (RUNX1 partner transcriptional co-repressor 1)
- SEMA5A (semaphorin 5A)
- SEMA6D (semaphorin 6D)
- SLC2A10 (solute carrier family 2 member 10)
- SLIT2 (slit guidance ligand 2)
- SULF1 (sulfatase 1)
- SVEP1 (sushi, von Willebrand factor type A, EGF and pentraxin domain containing 1)
- THBS2 (thrombospondin 2)
- THY1 (Thy-1 cell surface antigen)
- TIMP3 (TIMP metallopeptidase inhibitor 3)
- TMEM47 (transmembrane protein 47)
- TSPAN11 (tetraspanin 11)
- ZNF423 (zinc finger protein 423)
